floor plate formation
Rattus norvegicus, Gene Ontology annotations

The formation of a ventral region of glial cells in the neural tube that provides inductive signals for the specification of neuronal cell types. The floor plate is evident at the ventral midline by the neural fold stage.

Identifier: GO:0021508
Parent terms: is a anatomical structure formation involved in morphogenesis; part of ventral midline development; part of floor plate morphogenesis
Aspect: biological process
Evidence codes: ISO sequence orthology

Genes annotated directly (3):
- Cdk20 (cyclin-dependent kinase 20): acts upstream of or within, ISO
- Gli2 (GLI family zinc finger 2): acts upstream of or within, ISO
- Ift38 (intraflagellar transport 38): acts upstream of or within, ISO
